# CUGGGGA

Organism: Mus musculus
Source: miEAA, miRBase Seed family mature

microRNAs (3):
mmu-miR-6975-5p, mmu-miR-7005-5p, mmu-miR-8108
